Set: Crigler Najjar syndrome type 2
Species: Homo sapiens
Database: Enrichr library Rare Diseases AutoRIF Gene Lists
Set type: genes associated with a disease
Resource: https://amp.pharm.mssm.edu/geneshot/

Genes (43):
KLF4, STRADA, JAG1, RELA, CIC, UGT2B7, NANOG, UGT1A7, ERCC4, MYO5B, FAP, POLK, C2, UGT1A1, UGT1A8, MAL, KY, OTC, MYC, G6PD, ABCB11, UGT1A6, CD4, CYP1A1, MCC,
CDA, UGT2B4, PIGA, SOX2, CYP2A6, CYP1A2, UGT1A10, ABCC2, AGT, CGA, HNF1A, UGT2B15, CYP3A4, UGT1A9, PNP, TYR, UGT1A4, CYP3A5
